Organism: Homo sapiens
Source: miEAA, NPInter mature

microRNAs (6):
- hsa-miR-218-1-3p
- hsa-miR-346
- hsa-miR-34a-3p
- hsa-miR-34c-5p
- hsa-miR-449a
- hsa-miR-449b-3p

microRNA set: CTC-472C24.1
